PMC3470785-NIHMS377161-supplement-3.pdf-659-NEK3 NEK3
Homo sapiens, Enrichr library Rummagene kinases

Study: PMC3470785
Set type: gene sets mined from supplementary tables of open-access papers
Resource: https://rummagene.com/

Genes (42):
LSM1, CELA3B, TNFRSF10B, HYAL2, IL1A, SLC7A6OS, SLCO2B1, ADCYAP1R1, POLD3, CELA3A, TNFRSF10A, ZPBP, MSX2, HSD17B12, FBXL16, WASHC5, AGO1, LTBP1, DNMT3L, TM7SF3, ARL10, HEXA, TRIM15, CBX8, BAG6,
ACSBG1, TINAG, CAP1, TNFRSF10C, CHKA, FAM8A1, TNFRSF10D, RAD54B, SERPINB8, CYP4F3, MON1A, NOX1, RTN4, SOS1, SNX20, DMTF1, EZH1
